Organism: Homo sapiens
Source: Enrichr library Rare Diseases AutoRIF ARCHS4 Predictions
Set type: genes associated with a disease
Resource: https://amp.pharm.mssm.edu/geneshot/

Genes (200):
DENND5A, SURF4, AHNAK, TM9SF3, IGF2R, WDR1, ANKRD52, GNAI2, ARHGEF2, TLN1, IL6ST, TPM4, CRTAP, LAMB1, GPR107, ITGB5, SLC12A4, KDM5C, ACTR2, ACTN4, TMEM127, NIBAN2, ARHGEF11, TAOK2, MPRIP,
CD151, COL5A1, KIRREL1, LAMB2, INF2, ERGIC1, UBE2Z, ZDHHC5, FN1, ITGB1, CRIM1, PRKACA, EFEMP2, PALM2AKAP2, FNDC3B, PLXNB2, SYDE1, FOSL2, MYH9, SLC6A6, TMEM184B, TMEM63B, ERF, CNOT12, MYOF,
SLC16A3, MAPKAPK2, PXDC1, CERS2, GPC1, MGAT1, FURIN, LRP1, TRAM1, PXDN, AKT1, ANXA11, GNB1, ANO6, TRIM8, SEC16A, TMBIM1, FSTL1, SERPINH1, TRIP12, LASP1, VCL, PKM, CAPZB, SEPTIN9,
LMNA, LAMP1, SLC39A7, RAB5C, POFUT2, PLOD1, BCL9L, CIC, SBNO2, JCAD, CAPNS1, MMP14, INPPL1, LRP10, FKBP10, ISY1-RAB43, NEK7, CDC42BPB, LAMC1, PXN, RRBP1, FLNA, APH1A, MRC2, APLP2,
TFE3, EIF4G1, PNPLA6, ECE1, NUCB1, ATP13A3, MYO1C, ABL1, PPARD, TRAPPC10, CPD, MICAL2, FRMD6, CKAP4, MAFK, SH3PXD2A, RAB11FIP5, NOMO1, SHC1, TGFBR2, NOTCH2, PARVA, TPD52L2, NDST1, PIEZO1,
TIMP2, ANXA6, SKI, CHPF2, ESYT2, EPAS1, RAB35, COL6A3, MINK1, ACTN1, IL13RA1, RPS6KA4, SZRD1, NCOR2, ATXN7L3, CDC50A, ZC3H7B, GANAB, H6PD, ADAM9, DDR2, LOXL2, CLIC4, ATRN, ZYX,
TRIM25, MOGS, NT5E, SUPT6H, SCAF1, LTBP2, SNX33, SDF4, P4HB, TBC1D2B, PACS1, TRAM2, MYO9B, GNS, CAPN2, PLEKHM2, FLNB, SPSB1, GALNT2, ABCC1, OSMR, SH3BP5L, MGAT4B, GALNT10, FAM120A,
TGOLN2, ATP2B4, SNX9, NFE2L1, CAVIN1, CAST, GNG12, HEG1, EHD2, TNFRSF1A, PICALM, KHNYN, ELF4, SEC61A1, CTNNA1, LRRC59, SLC4A2, PVR, HDLBP, MYO1B, CHMP4B, PACSIN2, FLII, CTDSP2, UPF1

Set: Melorheostosis
